tracheal smooth muscle
Homo sapiens, Harmonizome dataset TISSUES Text-mining Tissue Protein Expression Evidence Scores

Set type: tissue
Association: protein-tissue associations from automated text-mining of biomedical literature
Measurement: association by text-mining

Genes (165):
MYLK, KNG1, TAC1, CHRM2, GLRA4, VIP, EDN1, MME, KCNMA1, CALM3, CALM2, CALM1, ADCY2, PSMC6, ITCH, CSN3, EDNRA, PXN, TACR2, PMPCA, TRPC7, MAPK9, CHRM3, GUCY2C, NPR1,
PLA2G4A, MYLK3, DNAH8, BCHE, ACHE, LINS1, MYL6, GLRB, VCL, CALD1, EDN3, RYR1, NPS, IKBKB, TACR1, CASP8, HRH1, NPPA, MYH11, ITPKC, KAT5, NFKBIA, GNA15, GNA11, SRC,
KPNB1, INPP1, PTGDS, TAX1BP1, KIR2DL4, ITPKA, IL1B, TPM1, WAS, IRAG1, PAF1, DECR1, PTGER1, ZHX2, RNF11, GNAI3, RAC2, NR1I2, USH1G, ADRB2, SLC25A16, ITPKB, KPNA1, GLYAT, HSPG2,
DMBX1, LSM1, PTGS2, PYGB, PYGL, GLRA2, PYGM, ALB, BDKRB2, VCAM1, PCLAF, EDNRB, PSMA2, HDAC4, HTR3A, GLRA1, HRH2, PTGIR, ATP2B4, PDE4A, SOD2, GNPDA1, PIR, CAT, CRK,
PKN1, PLA2G1B, TNF, ADGRL4, MAPK3, PAK4, CALR, RYR2, PAK1, PARVA, MYD88, ALDOC, AKT1, ALDOB, ELAVL1, MGAM, SYNM, TNFRSF1A, CASQ1, CASQ2, PIK3CD, GML, MANF, NPPC, ADCYAP1,
NPY, INS, RPS6KB1, TAGLN, EPX, ALDOA, RETNLB, ILK, TRAF2, LYZ, FCER1G, ACOT7, F2RL1, TRAF6, PDGFB, SLC22A3, MYL12A, TLR2, SP8, PPP1R12A, GRIK4, LOXL1, NFE2L2, SRF, HRAS,
ADO, EDN2, ITK, LHX3, GJA4, CSNK2A1, PLD2, BDKRB1, JUN, ECE1, NFIB, NFIA, DNASE1, ATP2A2, HDAC9
